recycling endosome lumen
Homo sapiens, Gene Ontology annotations

The volume enclosed by the membranes of a recycling endosome.

Identifier: GO:0034777
Parent terms: is a endosome lumen; part of recycling endosome
Aspect: cellular component
Evidence codes: ISS sequence or structural similarity

Genes annotated directly (1):
- PDLIM4 (PDZ and LIM domain 4): located in, ISS
